microRNA set: GO0045334 clathrin coated endocytic vesicle
Species: Mus musculus
Database: miEAA, miRWalk GO mature

microRNAs (2):
- mmu-miR-124-3p
- mmu-miR-34b-5p
